# mesenchyme of labial swelling

Organism: Mus musculus
Source: Alliance of Genome Resources curated wild-type expression
Aspect: anatomical structure

Genes expressed here (7):
- Meis1 (Meis homeobox 1): (TS23, RNA in situ)
- Usf1 (upstream transcription factor 1): (TS23, RNA in situ)
- Tcf7 (transcription factor 7, T cell specific): (TS23, RNA in situ)
- Isl1 (ISL1 transcription factor, LIM/homeodomain): (TS23, RNA in situ)
- Myl9 (myosin, light polypeptide 9, regulatory): (TS23, RNA in situ)
- Pitx2 (paired-like homeodomain transcription factor 2): (TS23, RNA in situ)
- Nfib (nuclear factor I/B): (TS23, RNA in situ)

Identifier: EMAPA:30426
Parent terms: is a female reproductive system mesenchyme; part of labial swelling
